Gene list: CYP4X1
Species: Homo sapiens
Database: Harmonizome dataset Pathway Commons Protein-Protein Interactions
Description: cytochrome P450, family 4, subfamily X, polypeptide 1. This gene encodes a member of the cytochrome P450 superfamily of enzymes. The cytochrome P450 proteins are monooxygenases which catalyze many reactions involved in drug metabolism and synthesis of cholesterol, steroids and other lipids. The expression pattern of a similar rat protein suggests that this protein may be involved in neurovascular function in the brain. [provided by RefSeq, Jul 2008] (NCBI Entrez Gene Database, 260293)
Link: http://www.ncbi.nlm.nih.gov/gene/260293
Set type: interacting protein
Association: protein-protein associations from low-throughput or high-throughput protein-protein interaction data
Measurement: association by data aggregation

Genes (1):
- UBC (ubiquitin C)
